Organism: Saccharomyces cerevisiae S288C
Source: Alliance of Genome Resources disease annotations
Evidence codes: IEA electronic annotation

Associated genes (1):
- WBP1 (dolichyl-diphosphooligosaccharide-protein glycotransferase): implicated via orthology, IEA based on DDOST (Hsa)

Disease: congenital disorder of glycosylation Ir
A congenital disorder of glycosylation I that is characterized by failure to thrive, developmental delay, hypotonia, strabismus and hepatic dysfunction and has material basis in compound heterozygous mutation in the DDOST gene on chromosome 1p36.
Identifier: DOID:0080569
Synonyms: CDG1R; congenital disorder of glycosylation 1R; congenital disorder of glycosylation type 1R; congenital disorder of glycosylation, type Ir; DDOST-congenital disorder of glycosylation
Parent terms: is a congenital disorder of glycosylation type I; is a autosomal recessive disease
